Organism: Homo sapiens
Source: Human Phenotype Ontology gene annotations

Genes with this phenotype in their diseases (6):
- MADD (MAP kinase activating death domain): deeah syndrome (OMIM:619004, 2/13)
- NKX2-5 (NK2 homeobox 5): hypothyroidism, congenital, nongoitrous, 5 (OMIM:225250, 1/4)
- OTX2 (orthodenticle homeobox 2): syndromic microphthalmia type 5 (OMIM:610125, 1/6)
- POU1F1 (POU class 1 homeobox 1): pituitary hormone deficiency, combined, 1 (OMIM:613038, 1/1)
- SECISBP2 (SECIS binding protein 2): Short stature-delayed bone age due to thyroid hormone metabolism deficiency (ORPHA:171706, frequent); thyroid hormone metabolism, abnormal 1 (OMIM:609698, 4/4)
- TRHR (thyrotropin releasing hormone receptor): Resistance to thyrotropin-releasing hormone syndrome (ORPHA:99832, frequent)

Phenotype: Decreased circulating free T3
A reduced concentration of free 3,3',5-triiodo-L-thyronine in the blood circulation.
Identifier: HP:0032210
Synonyms: Decreased circulating free triiodothyronine
Parent terms: is a Abnormal circulating free T3 concentration
